Organism: Homo sapiens
Source: Harmonizome dataset NURSA Protein Complexes
Set type: protein complex
Association: protein-protein complex associations by identification of protein in complex recovered using IP-MS
Measurement: protein complex by immuno-precipitation followed by mass spectrometry

Genes (79):
PSME3, DDX17, SLC3A2, TARDBP, DDB1, RBBP7, TUBB6, UBE2K, FLNA, DSP, TUBB2A, NUMA1, HSPA1B, DSN1, HSPA6, EIF4A3, HSP90AB1, VIM, RFC2, RIF1, DDX5, RAPGEF6, TPR, NUF2, KBTBD6,
RPL7, ACTG1, HSPA8, TUBA1C, TUBB7P, POLDIP3, CIZ1, XRCC6, VAT1, PMF1, DST, CCDC86, TUBB, TUBB4B, EML3, KNL1, SPC24, NSL1, HSPA1L, EEF1A2, HECTD3, PCBP1, ANKRD20A3P, SCAF1, HSPB1,
EIF4A2, ACTG2, NDC80, SPC25, DSG1, HSPA5, RPL14, CRBN, HSPA2, HNRNPK, EEF1A1, MIS12, HNRNPM, UBQLN4, RUVBL2, EIF3C, LMNA, MYH9, NPM1, TOP2A, FNDC11, GTF2I, LYZ, HSP90AA1, MAD1L1,
RPLP0, TUBA3E, NIBAN2, UBQLN1

Gene set: BL3461 (NSL1)
